# anaplastic astrocytoma

Organism: Drosophila melanogaster
Source: Alliance of Genome Resources disease annotations
Evidence codes: IEA electronic annotation

A malignant astrocytoma that is characterized by cells with regular, round to oval nuclei.

Associated genes (2):
- PolE1 (DNA polymerase epsilon subunit 1): implicated via orthology, IEA based on POL2 (Sce)
- Ras85D (Ras oncogene at 85D): marker via orthology, IEA based on KRAS (Hsa)

Identifier: DOID:3078
Synonyms: anaplastic astrocytomas; grade III astrocytic tumor; grade III astrocytoma; grade III astrocytomas
Parent terms: is a malignant astrocytoma
